Organism: Homo sapiens
Source: Enrichr library DisGeNET
Set type: genes associated with a disease
Resource: https://www.disgenet.org

Genes (30):
APOB ARHGAP8 BDNF C1QL1 CIT COMT CRH CRHR1 CUBN DRD2 DRD4 DST FAAH FTO GGCT GHRL HTR1A HTR2A IGF2 LEP LEPR LINC02210-CRHR1 LMO3 MC4R MCL1
POMC PRR5-ARHGAP8 SLC25A26 SLC6A3 SLC6A4

Set: Bulimia
